microRNA set: monocyte activation
Species: Homo sapiens
Database: miEAA, miRPathDB GO Biological process mature

microRNAs (2):
- hsa-miR-152-3p
- hsa-miR-33a-5p
